Organism: Homo sapiens
Source: ChEA3 tissue library, pancreas
Content: genes co-expressed with the factor in samples of this tissue

Co-expressed genes (300):
RORA, KLHL28, KIAA0232, CSDE1, ZNF24, CYLD, PJA2, RELCH, SAMD8, SUCO, DNAJB14, PTAR1, NAA30, ZRANB1, ARPP19, RCBTB1, PCDHA3, DYRK1A, KDM4C, SAMTOR, SMAD5, MATCAP2, CAPN7, PPP4R2, TRAF6,
SECISBP2L, CPEB4, C9orf72, ZYG11B, RAB21, RNF180, METTL14, FHIP2A, ZIK1, ZDHHC17, ZNF721, MARK1, ZNF140, CPEB3, SMAD4, NAPB, MOAP1, RNF139, CNTN3, ZNF678, IPMK, CAB39L, ST13, TNKS, CCNT1,
SARAF, OTUD1, GXYLT1, STXBP5L, ZBTB6, MIER3, SNX13, FSD1L, ZBTB10, TMEM170B, VPS54, FBXL3, SESN1, CDS2, FEM1B, CNOT7, EPC2, HIPK1, DMXL1, MSANTD4, PLEKHM3, USP38, ABHD17B, DOP1A, MTMR3,
RANBP6, RLF, FNIP1, TENT5A, TAPT1, ZNF329, BRAF, DPP8, RCAN3, BTBD3, SLC71A1, CSNK1G1, ZFP28, SPOPL, EAF1, RAB5A, PTEN, FRS2, ZDHHC21, BRAP, KIDINS220, BTBD8, ZNF568, IREB2, G3BP2,
PIK3C2A, LIG4, POLI, RAB39B, SLAIN1, NAP1L5, MTMR9, ZKSCAN2, ATMIN, ABHD13, LONRF1, SEC24D, ZNF510, CLGN, UBE2D3, RGPD8, HIPK3, ECPAS, TNKS2, WDR47, RPS6KA3, PCDHB4, TMEM167B, HNRNPH2, MYEF2,
ZNF607, SPTY2D1, UBL3, EIF4B, ATP6V1A, IFT70A, DYRK2, SMARCE1, UFL1, PAFAH1B1, SNX30, ZFAND5, PRKAR1A, PELI2, TBC1D9, KAT14, COG2, APPL1, LZTFL1, EPM2AIP1, TRIM23, SLC30A9, RAB11FIP2, RNF6, RANBP2,
TMX4, ZNF776, GPRASP3, TMEM184C, ZNF354C, SOS2, FAM169A, SERINC1, CPE, RAPGEF2, PCDHA6, ZNF484, ELAPOR2, STX12, VWC2L, ATF2, PCDH17, NAP1L2, UBR3, GABARAPL1, FBXO38, CHIC1, ZNF227, BLTP3B, TMEM232,
SYT4, LPGAT1, RSBN1, DHX40, ZMYM2, NBEA, ACTR8, YPEL2, RYBP, ZFY, SPART, LNX1, SCAF8, PPM1A, ZNF502, ZNF596, SCAMP1, ANXA7, ZNF134, KATNAL1, DNAJC3, ZFYVE9, GNPDA2, BBS4, MAP3K2,
RC3H1, ICE1, SCARB2, ZNF148, ZFAND4, FBXO21, NR1D2, DUSP16, SPIN1, ZSCAN12, AFTPH, BBS12, PTBP3, RAB18, GPRASP2, KIF21A, ATAD1, CIPC, BAG5, RAB33B, PNMA8A, FEM1C, PPP4R3A, ING3, MACO1,
PKD2, TSPYL4, TSNAX, MAP2K4, ARMH4, ZHX1, NAP1L3, ZNF800, XKR7, ATOSA, PRMT9, ENPP4, SOWAHA, RALGAPA1, CAMK2D, SLC31A1, PLEKHF2, GPBP1, ZCCHC18, ANKRD13C, ZC3H12C, AZI2, TMEM200A, ZXDB, DYNLT3,
LMBRD1, FAM8A1, SOCS5, CRY2, ZDBF2, ZNF25, SEC24A, WDR37, HMGCLL1, SNX18, SLC25A46, GOLM2, TOP2B, PAM, MAGEE1, GDAP1, BLTP1, CDC37L1, KLHDC10, RPRD1A, R3HCC1L, LHFPL4, USP47, UNC119B, PRDM4,
PIKFYVE, RRAGD, HCFC2, ZNF615, HERPUD2, ATP6V1B2, CCDC149, RAB22A, LYSMD3, FOXJ3, TAF7, FBXL4, PPM1L, AP5M1, HFM1, DYNC1I1, AFF4, BTAF1, PANK3, RNF13, EFL1, TRAFD1, SELENOI, XPR1, ANKRD6

Transcription factor: ZNF197 (zinc finger protein 197)
